vestibular nystagmus
Homo sapiens, Harmonizome dataset DISEASES Text-mining Gene-Disease Association Evidence Scores

Set type: disease
Association: gene-disease associations from automated text-mining of biomedical literature
Measurement: association by text-mining

Genes (14):
- DTNA (dystrobrevin alpha)
- TIMELESS (timeless circadian regulator)
- MYRF (myelin regulatory factor)
- FOXD3 (forkhead box D3)
- MED12 (mediator complex subunit 12)
- GABBR1 (gamma-aminobutyric acid type B receptor subunit 1)
- FUT2 (fucosyltransferase 2 (H blood group))
- TKT (transketolase)
- CACNA1A (calcium voltage-gated channel subunit alpha1 A)
- CYCS (cytochrome c, somatic)
- CETP (cholesteryl ester transfer protein)
- EDNRA (endothelin receptor type A)
- NF2 (NF2, moesin-ezrin-radixin like (MERLIN) tumor suppressor)
- GSR (glutathione-disulfide reductase)
